abnormally increased number of Rohon-Beard neuron
Xenopus laevis, Xenbase phenotype annotations

The presence of an increased number of Rohon-Beard neuron.

Identifier: XPO:0131154
Synonyms: Extra Rohon-Beard neuron

Genes whose perturbation gives this phenotype (1):
- notch1.L (notch 1 receptor L homeolog): mRNA injection PMID:31899211
